# peptide transmembrane transporter activity

Organism: Homo sapiens
Source: Harmonizome dataset GO Molecular Function Annotations 2023
Set type: molecular function
Association: gene-molecular function associations from curated gene annotations
Measurement: association by literature curation

Genes (8):
ABCB9, SLC15A2, SLC15A4, TAP2, DISP1, TAP1, SLC15A1, SLC15A3

Link: http://amigo.geneontology.org/amigo/term/GO:1904680
